Set: TG(20:4(8Z,11Z,14Z,17Z)/18:3(9Z,12Z,15Z)/22:5(7Z,10Z,13Z,16Z,19Z))
Species: Homo sapiens
Database: Harmonizome dataset HMDB Metabolites of Enzymes
Link: http://www.hmdb.ca/metabolites/HMDB55653
Set type: metabolite
Association: protein-metabolite associations by manual literature curation
Measurement: association by literature curation

Genes (34):
APOA5, CPT1A, PNPLA4, CPT2, SLC27A1, PNPLA3, MOGAT2, APOA1, MGLL, LIPG, APOA4, PNLIP, DGAT1, PLB1, APOC3, P4HB, MOGAT3, CD36, CPT1B, CETP, CES1, CEL, DGAT2, LPL, LIPE,
APOB, APOE, PNLIPRP1, LIPF, MOGAT1, LIPA, PNLIPRP2, LIPC, MTTP
